Organism: Homo sapiens
Source: ChEA3 tissue library, circulatory
Content: genes co-expressed with the factor in samples of this tissue

Co-expressed genes (300):
OR4Q3, SEPHS2P1, RP11-406A20.5, RP11-460N20.3, AC004837.3, CDCP2, RP13-278H16.2, RP11-290H9.2, RP11-302M6.4, RPL36P4, RP11-540D14.8, KB-1572G7.4, MTNR1B, RP13-150K15.1, GRID2IP, ATP6V1G1P3, MEF2B, RP11-40A7.2, SIGLEC16, CTD-2135J3.4, RP11-740D6.3, MOS, TRBJ2-7, C19orf81, AC006987.6,
CTD-2224J9.7, HMX1, PHC1P1, GOLGA8O, OC90, GPAA1P1, RP11-541E12.1, RP3-336K20__B.2, PHOSPHO1, FOXA1, CMTM1, RP11-599B13.6, RP11-565P22.6, AC129492.1, CICP23, DUX4L50, LRRC3C, TMX2-CTNND1, OR1L1, SPATA25, HSD17B1P1, FAM171A2, TSPEAR, RP11-330H6.5, FAM3D,
MGAT5B, PRKXP1, IMPDH1P10, CDK2AP2P2, HOXB8, SULF2, FAM170A, GAPDHP45, C17orf67, MLN, RP11-34P13.16, F8A2, TRBV30, ALOX12, UPK3BP1, RP11-235E17.2, DUSP8P5, NYAP1, DUX4L9, PLCH2, ZNRF2P1, ATP6V0A4, ACSF2, TBC1D3, CH17-128G5.1,
OR2V2, CLEC4GP1, SLC45A1, KRTAP26-1, CARD9, GNRHR2P1, COL4A6, RP11-336N8.2, RP11-104D21.1, OR1A2, CTD-2526L21.2, NDUFA12P1, OR5AP2, RARRES2P8, RP11-10A2.1, RP11-93B21.1, RP11-321E2.5, RP11-196G18.1, IGHV3-29, KRTAP22-1, OR52J2P, TPMTP4, ZFHX2, KRTAP5-2, PCDHGC4,
MMP25, HSFX1, PGAM1P1, AC112497.1, IGLV1-62, NKAIN1P1, AC018755.16, DDX39AP1, AC005077.14, FAM167B, OR4D8P, TACSTD2, CTXN1, CEL, TNP2, RP4-669L17.8, RP11-490P13.2, IQCF4P, CSF2RBP1, RP11-252A24.8, TRPV4, GGT8P, ODAD3, GGT1, PTBP1P,
STX16-NPEPL1, TBC1D3P5, RP11-927P21.7, RP3-431P23.2, SIGLEC26P, RP11-887P2.3, GOLGA8K, SLC4A11, TTC36, AL031664.1, RP11-778D9.9, RP11-463J7.3, HSD17B1, INCA1, TH, RP11-574K11.27, TRBV21OR9-2, MIR1199, TRIM74, ADAMTS13, AC003682.17, HSD11B1L, PIGZ, TRBV7-3, OR4A42P,
RP11-726G23.12, LRRC20, UGT2B29P, ZDHHC1, KIF28P, RP11-885B4.2, VPS37D, BORCS6, FBXL9P, RP11-434D2.10, SPDYE15, SAXO4, DUX4L47, LMTK1, SPACDR, HCFC1R1, FAM53A, KLHDC9, ABCG4, TMCC2, TCP11X2, RP11-579D7.8, MUC20P1, CBARP, KRT19,
RP4-669P10.19, TCF15, SCNN1D, UPF3AP3, RP11-467L13.5, PVRIG2P, ZNF444, VENTXP7, RP11-262H14.5, AC037459.4, TNFRSF6B, OPRL1, HBQ1, TBC1D3D, RP11-34P13.15, CCND3P2, KRTAP29-1, RP11-548K12.12, ART2BP, CH507-154B10.3, ABCB4, DEFB127, ZNF734P, OR8A2P, OR8K3,
OR8J1, GNB3, ENGASE, CHAD, RP6-60B16.1, AC080002.1, AL591704.9, KRTAP13-3, LL22NC03-84E4.13, OR4C6, RP11-529A4.5, AC171558.1, IGSF23, TPBGL, BPIFB6, OR6Q1, SLC25A42, MTND2P19, RP1-53C18.3, MMD2, RP11-776A13.2, AC083760.1, RP11-63K6.5, OR4Q2, YBX1P4,
RPL12P45, SLC9A5, NOS1AP, AC132008.1, AF228730.8, RP11-274B21.4, OXLD1, ANKRD23, KB-1589B1.4, OR11G1P, TSNAXIP1, CERS1, PLK5, CCDC183, AC106883.1, OR11J5P, OR51A3P, OR7A11P, PUDPP3, RP11-1118M6.2, OR5H15, BMI1P1, IFNA16, TMEM240, TEKT4P2,
ARL2BPP2, IGLV3-4, KRT8P42, IGHV1-45, DTX2P1, ANO8, OR10G3, STRCP1, CTD-2335O3.2, KRTAP5-1, OSBPL7, GRN, ABHD17AP9, PLA2G2E, CLSTN3, GAA, PRAMEF33, RP11-44K6.5, OR8G3, RHOXF1, RP11-810P12.6, LMTK3, ABHD8, SLC26A11, OR51L1,
AC009494.3, AC078899.4, OR10G4, AC092578.1, TEPSIN, COL27A1, C17orf100, OR10AC1, AC074338.5, LHFPL7, C11orf91, RP11-274B21.3, OR4X2, ASIC3, AC023128.2, NEURL2, MYPOP, OR2J2, TRIM46, SAMD10, ANKRD13B, TMEM80, EVI5L, CTC-360G5.8, OR51F5P

Transcription factor: MYOD1 (myogenic differentiation 1)
